Set: PMC6727836-peerj-07-7491-s010.xlsx-OA VS N Coding down-GeneSymbol
Species: Homo sapiens
Database: Enrichr library Rummagene signatures
Study: PMC6727836
Set type: gene sets mined from supplementary tables of open-access papers
Resource: https://rummagene.com/

Labelled down (470):
AASS, ABCA5, ABCA9, ABCC8, ABI3BP, ACADL, ACAN, ACSF2, ADAM20, ADAM32, ADAMTSL2, ADAMTSL3, ADCY2, ADGRG6, ADHFE1, ADORA1, ADRB2, ADSS1, AGBL3, AGR2, AKAP1, AKT3, ALDH1L1, ALDH5A1, ANKAR,
ANKRD31, ANKS1B, AOX1, APLF, APOD, AR, ARHGAP42, ARHGAP5, ARL9, ARSG, ASAH2, ASB13, ASS1, ATP1B1, ATP1B2, ATP6V1D, AUH, B3GNT7, B4GALT6, BANK1, BARX2, BCAT1, BCL6, BDH2, BEX1,
BEX2, BEX4, BRD8, C5, CA11, CAB39L, CAPN3, CASP12, CATSPER3, CBS, CCN6, CCNB1IP1, CCT6B, CDCA7L, CDNF, CDO1, CEP44, CERS3, CFAP54, CFAP68, CFAP69, CFAP70, CFH, CFHR3, CFHR4,
CHAC2, CHI3L1, CHRDL2, CISH, CITED2, CLDN12, CLEC2D, CLU, CLVS2, CNTFR, COBLL1, COLGALT2, CPEB3, CPNE3, CST6, CTAGE1, CTAGE15, CTAGE4, CTAGE6, CTAGE8, CTAGE9, CTH, CTTNBP2, CXXC4, CYBRD1,
CYP3A5, CYP4F11, CYP4F12, CYP4F2, CYP4V2, CYSLTR1, CYTL1, DACT1, DBT, DCAKD, DCHS2, DCN, DCUN1D4, DCXR, DDAH1, DEF6, DENND2B, DENND4A, DET1, DMKN, DMRTA1, DNAAF11, DNAH14, DNAH6, DNAI1,
DNAI4, DOCK5, DPY19L2, DPY19L2P1, DPY19L2P2, DPYD, DSC3, DSP, DYNC1I1, DYNLRB2, DZIP3, ECHDC2, ECRG4, EFHB, EIF3L, EIF4E3, EPHX2, EPM2AIP1, EPS8, ERG, ERICH1, FAHD2A, FAHD2B, FAM221A, FAM227B,
FAM228B, FAN1, FANCM, FAXDC2, FBL, FBXO16, FGFR2, FOXO1, FRY, FRZB, FXYD1, FZD9, GALNT10, GATAD1, GBP1, GBP2, GBP3, GLIPR1L2, GNMT, GPC5, GPC6, GPLD1, GPM6A, GPR75, GPRC5B,
GPRC5C, GPX3, GSTM1, GSTM4, GSTM5, GSTO2, GSTT2, GSTT2B, GULP1, H2AC21, HFM1, HHAT, HLF, HMGN5, HOXA13, HOXA5, HOXD10, HOXD11, HPSE2, HRCT1, HS3ST3A1, HSD11B1, HSD17B7, HYI, IDNK,
IFNLR1, IFT88, IL12RB2, IL17RB, INTS6L, ITIH4, ITM2C, IVNS1ABP, KANSL1L, KAT2B, KCNK5, KCNMA1, KCNT2, KCTD4, KIF3A, KIT, KITLG, KLHDC1, KLHDC9, KLHL3, KLKB1, KRT18, KY, LAYN, LDB1,
LONRF2, LRIF1, LRIG1, LRRC39, LRRD1, LY6G5B, MAP2K6, MAP3K5, MAP3K9, MAP6, MAPDA, MCOLN2, MCOLN3, MED7, MET, MGP, MIA2, MIPOL1, MKLN1, MLPH, MLYCD, MORN4, MPDZ, MPPED1, MPPED2,
MSANTD4, MSMP, MSRB1, MT1X, MT2A, MTERF2, MTMR2, MTMR7, MTRFR, MYCBPAP, MYOC, MYOZ2, MYOZ3, NAA16, NAAA, NBEA, NCMAP, NDNF, NDRG2, NEBL, NECTIN3, NET1, NFIB, NPAS3, NPHP3,
NPR2, NR1D1, NR2C1, NR3C2, NRN1, NSUN6, NTN4, NTRK2, NUBPL, NXPE2, OPHN1, OR2A4, OR2A7, OR51I1, OR52H1, ORC4, ORMDL3, OXNAD1, PAIP2B, PAK3, PAPPA2, PARM1, PATJ, PATZ1, PCLO,
PCOLCE2, PDE1B, PEX5L, PHF3, PHOSPHO2, PIGL, PIK3R1, PIWIL2, PJVK, PKD2, PLCB4, PLEKHH2, PLPBP, PNRC1, POLI, PON3, POPDC1, POPDC3, PPARGC1A, PPP1R13B, PPP1R36, PPP4R4, PPWD1, PRKAA2, PRKCQ,
PRKCZ, PRKG1, PRKN, PRLR, PRPF3, PTHLH, PTPN22, PTPRU, RAPGEF5, RASGEF1A, RBM3, RCAN2, REEP6, RERG, RGMA, RGS22, RIC3, RNASE13, RNF217, RORC, RPL11, RPL37A, RPL37AP8, RPS10, RUSF1,
S100A13, S100B, SAMD12, SAV1, SCAPER, SCARA3, SCIN, SCNN1A, SCUBE1, SDR42E1, SEMA3A, SEMA3E, SENP6, SERPINA1, SERPING1, SERPINI1, SETDB2, SGCA, SGSM1, SH3RF2, SIPA1L1, SLAIN1, SLC20A1, SLC22A15, SLC22A5,
SLC25A27, SLC26A4, SLC38A1, SLC38A3, SMDT1, SNRPA, SOD3, SPAG1, SPAG6, SPEF2, SPINT2, SREBF1, SSR3, ST13, ST13P4, ST13P5, ST6GALNAC2, ST6GALNAC6, STC2, STK32B, STOX2, STX17, SULF2, SULT1C2, SUSD3,
SVIP, SYDE2, TACC2, TARS3, TAS2R19, TAS2R20, TAS2R30, TAS2R31, TAS2R33, TAS2R36, TAS2R43, TAS2R45, TAS2R46, TAS2R50, TBC1D32, TBX15, TBX4, TBX5, TDRD3, TDRD6, TEX9, TFDP2, TGFBR2, TGFBR3, THRB,
TIMP4, TIPARP, TLR6, TMEM116, TMEM192, TMEM231, TMEM8B, TMOD1, TMTC1, TNFSF13, TOB1, TPD52L1, TPRG1, TRIM50, TRMT11, TSPAN1, TSPYL2, TSPYL4, TSPYL5, TTC12, TTC14, TTC32, TTLL7, TYW3, UACA,
UNC5C, USP11, USP53, VXN, WDR17, WDR5B, WFDC10A, WFDC10B, WFDC3, WNK4, WSCD2, XKR9, ZC3H12B, ZDHHC23, ZHX2, ZKSCAN1, ZMAT1, ZMAT4, ZNF385B, ZRANB2
